phototransduction, UV
Macaca mulatta, Gene Ontology annotations

The sequence of reactions within a cell required to convert absorbed photons from UV light into a molecular signal; ultraviolet radiation is electromagnetic radiation with a wavelength in the range of 10 to 400 nanometers.

Identifier: GO:0007604
Synonyms: phototransduction, ultraviolet light; phototransduction, ultraviolet radiation; phototransduction, UV light; phototransduction, UV radiation
Parent terms: is a phototransduction; is a detection of UV; is a cellular response to UV
Aspect: biological process
Evidence codes: IEA electronic annotation

Genes annotated directly (1):
- OPN5 (opsin 5): involved in, IEA
